# GOBP_REGULATION_OF_CELLULAR_RESPONSE_TO_OXIDATIVE_STRESS

Organism: Homo sapiens
Source: MSigDB 2026.2.Hs, GO biological process

regulation of cellular response to oxidative stress

Members (20):
ABCD1 ADCYAP1R1 AIFM2 ALOX5 ATOX1 ATP7A BMP7 CD36 DHFR DHFRP1 FADS2 FBLN5 GCH1 MAPKAP1 MIR132 NFE2L2 PINK1 PNPLA8 PRKN SLC25A14

Exact source: GO:1900407
